Duchenne muscular dystrophy
Xenopus laevis, Alliance of Genome Resources disease annotations

A muscular dystrophy that has material basis in X-linked mutations in the DMD gene found on the X chromosome. It is characterized by rapidly progressing muscle weakness and muscle atrophy initially involving the lower extremities and eventually affecting the whole body. It affects males whereas females can be carriers. The symptoms start before the age of six and may appear at infancy.

Identifier: DOID:11723
Synonyms: childhood pseudohypertrophic muscular dystrophy; DMD; Duchenne and Becker muscular dystrophy; Duchenne-Becker muscular dystrophy; Duchenne type progressive muscular dystrophy; DYSTROPHINOPATHIES
Parent terms: is a X-linked recessive disease; is a muscular dystrophy
Evidence codes: IEA electronic annotation

Associated genes (10):
- dag1.L (dystroglycan 1 L homeolog): marker via orthology, IEA based on DAG1 (Hsa)
- dag1.S (dystroglycan 1 S homeolog): marker via orthology, IEA based on DAG1 (Hsa)
- itga7.L (integrin subunit alpha 7 L homeolog): implicated via orthology, IEA based on ITGA7 (Hsa)
- itga7.S (integrin subunit alpha 7 S homeolog): implicated via orthology, IEA based on ITGA7 (Hsa)
- nos1.L (nitric oxide synthase 1 L homeolog): marker via orthology, IEA based on NOS1 (Hsa)
- nos1.S (nitric oxide synthase 1 S homeolog): marker via orthology, IEA based on NOS1 (Hsa)
- pla2g6.L (phospholipase A2 group VI L homeolog): marker via orthology, IEA based on PLA2G6 (Hsa)
- pla2g6.S (phospholipase A2 group VI S homeolog): marker via orthology, IEA based on PLA2G6 (Hsa)
- timp2.L (TIMP metallopeptidase inhibitor 2 L homeolog): marker via orthology, IEA based on TIMP2 (Hsa)
- timp2.S (TIMP metallopeptidase inhibitor 2 S homeolog): marker via orthology, IEA based on TIMP2 (Hsa)
